Cell type: Midi_435, allen brain
Species: Homo sapiens
Database: Human Reference Atlas ASCT+B tables
Located in: brain
Organ: allen brain
References: Siletti, Kimberly et al. 2022. "Transcriptomic diversity of cell types across the adult human brain." bioRxiv. https://doi.org/10.1101/2022.10.12.511898; https://doi.org/10.1101/2022.10.12.511898

Gene markers (4):
- LTBP1 (latent transforming growth factor beta binding protein 1)
- NPSR1 (neuropeptide S receptor 1)
- NR2F2-AS1 (NR2F2 antisense RNA 1)
- TRPC7 (transient receptor potential cation channel subfamily C member 7)
